protein/peptide accumulation: increased rate
Saccharomyces cerevisiae S288C, Saccharomyces Genome Database phenotype annotations

Abundance of a specified peptide/protein; production to a certain level.

Genes whose perturbation gives this phenotype (2):
- SOP4 (Sop4p): null, classical genetics, Increased rate of incorporation of 35S-Met/Cys PMID:31956032
- IRE1 (bifunctional endoribonuclease/protein kinase IRE1): null, classical genetics, increased rate of Htt103Q (Huntingtin protein containing 103 polyglutamine repeats) fibrillar aggreg PMID:36757110
